# embryonic abdomen

Organism: Drosophila melanogaster
Source: FlyBase phenotype annotations (phenotypic class, or the anatomical structure affected)

Abdomen of the embryo.

Genes whose perturbation gives this phenotype (28):
- mira (miranda): mira<αTub67C.mGFP6> (ectopic) PMID:16905128; mira<Δ103.αTub67C.mGFP6> (ectopic) PMID:16905128
- exu (exuperantia): exu<1> (posterior)
- spir (spire): spir<6> (maternal effect) PMID:2514120; spir<5> (maternal effect) PMID:2514120; spir<1> (maternal effect) PMID:2514120
- mle (maleless): nap<X-165-25> (germline clone, maternal effect) PMID:15166158
- IKKepsilon (I-kappaB kinase epsilon): IKKε<1> (ectopic, germline clone) PMID:16540511; IKKε<alice> (ectopic, germline clone) PMID:16540511
- fu (fused): fu<39> (germline clone) PMID:3803719; fu<38> (germline clone) PMID:3803719
- dap (dacapo): dap<04454> (ectopic) PMID:15580266
- Gug (Grunge): Gug<3L-22-3> (germline clone, maternal effect) PMID:15166158
- swa (swallow): swa<1>
- brat (brain tumor): brat<fs1> PMID:11274060; brat<k06028> PMID:11274060
- l(3)18304: l(3)18304<18304> (ectopic, germline clone, maternal effect)
- God60D (Godzilla at 60D): God60D<1> PMID:7867508; God60D<1> (maternal effect) PMID:9398441
- didum (dilute class unconventional myosin): didum<154> (germline clone, maternal effect)
- capu (cappuccino): capu<HK3> (maternal effect) PMID:2514120; capu<2> (maternal effect) PMID:2514120; capu<1> (maternal effect) PMID:2514120
- Kr (Kruppel): Kr<I> (anterior)
- hb (hunchback): hb<12> (anterior)
- ftz (fushi tarazu): ftz<Ual1> PMID:2876778; ftz<Ual3> PMID:2876778; ftz<Ual2> PMID:2876778; 1 more
- stau (staufen): stau<dsRBD3mut> PMID:10698941; stau<ry9> (maternal effect) PMID:1712672; stau<2> PMID:10698941
- pcs (parcas): pcs<gs> PMID:12091316
- dpp (decapentaplegic): dpp<hr56> PMID:3123323
- Asx (Additional sex combs): Asx<unspecified>
- BicD (Bicaudal D): BicD<D> (anterior) PMID:9042857; BicD<D> (ectopic, posterior) PMID:9042857
- en (engrailed): en<54> PMID:9108369; en<58> PMID:9108369
- osk (oskar): osk<+t8> PMID:1516136; osk<ΔBRE> (ectopic) PMID:10716936
- Res (Resurrector): Res<1> PMID:7867508
- neb (nebbish): neb<Mot> (maternal effect) PMID:9398441
- bcd (bicoid): bcd<8> (anterior)
- Psc (Posterior sex combs): Psc<1>

Further genes annotated to more specific terms (150):
- 3L-61-3 (3L-61-3)
- ab (abrupt)
- abd-A (abdominal A)
- Abd-B (Abdominal B)
- Abd-B::Dfd
- Acsl (Acyl-CoA synthetase long-chain)
- Adf1 (Adh transcription factor 1)
- alb (alberich)
- amos (absent MD neurons and olfactory sensilla)
- aop (anterior open)
- Apc2 (Adenomatous polyposis coli 2)
- baz (bazooka)
- Bgb (Big brother)
- brk (brinker)
- btd (buttonhead)
- btz (barentsz)
- cad (caudal)
- CadN (Cadherin-N)
- caly (calypso)
- cato (cousin of atonal)
- chn (charlatan)
- cic (capicua)
- Cirl (Calcium-independent receptor for alpha-latrotoxin)
- cnk (connector enhancer of ksr)
- cos (costa)
- cri
- csul (capsuleen)
- D (Dichaete)
- DCP1 (Decapping protein 1)
- Dcr-1 (Dicer-1)
- Delta (delta)
- dome (domeless)
- dos (daughter of sevenless)
- ecd (ecdysoneless)
- eg (eagle)
- Egfr (Epidermal growth factor receptor)
- ena (enabled)
- esc (extra sexcombs)
- exd (extradenticle)
- fkh (fork head)
- fliI (flightless I)
- fru (fruitless)
- fs(1)M3 (female sterile (1) M3)
- fs(1)N (female sterile (1) Nasrat)
- gcm (glial cells missing)
- gl(1)83-27 (gl(1)83-27)
- gl(2R)14-22
- gl(2R)2-11 (gl(2R)2-11)
- gl(3R)53-6 (gl(3R)53-6)
- Gr63a (Gustatory receptor 63a)
- gt (giant)
- ham (hamlet)
- heca (headcase)
- hh (hedgehog)
- hop (hopscotch)
- hth (homothorax)
- Imp (IGF-II mRNA-binding protein)
- insc (inscuteable)
- ix (intersex)
- kis (kismet)
- klu (klumpfuss)
- kni (knirps)
- lilli (lilliputian)
- lin (lines)
- Lkr (Leucokinin receptor)
- lola (longitudinals lacking)
- lwr (lesswright)
- mh (maternal haploid)
- mir-9a (mir-9a stem loop)
- Moe (Moesin)
- mora (morgana)
- N (Notch)
- nanos (nanos)
- Ndg (Nidogen)
- NetA (Netrin-A)
- numb (numb)
- oc (ocelliless)
- odd (odd skipped)
- Oli (Olig family)
- p120ctn (p120 catenin)
- par-1 (par-1)
- path (pathetic)
- Pc (Polycomb)
- Pcl (Polycomblike)
- pdm2 (POU domain protein 2)
- pdm3 (pou domain motif 3)
- pho (pleiohomeotic)
- Pka-R1 (Protein kinase, cAMP-dependent, regulatory subunit type 1)
- PlexB (Plexin B)
- pnr (pannier)
- pnt (pointed)
- Polr2B (RNA polymerase II subunit B)
- Poxn (Pox neuro)
- Ppt1 (Palmitoyl-protein thioesterase 1)
- prel (preli-like)
- psq (pipsqueak)
- Pten (Phosphatase and tensin homolog)
- pum (pumilio)
- put (punt)
- Rab5 (Rab5)
- Raf (Raf oncogene)
- Ras85D (Ras oncogene at 85D)
- rictor (rapamycin-insensitive companion of Tor)
- rl (rolled)
- robo1 (roundabout 1)
- robo2 (roundabout 2)
- rump (rumpelstiltskin)
- run (runt)
- S (Star)
- salm (spalt major)
- sbb (scribbler)
- Sce (Sex combs extra)
- Sema2a (Semaphorin 2a)
- sens (senseless)
- Shc (SHC-adaptor protein)
- shn (schnurri)
- shrb (shrub)
- sim (single-minded)
- Sin1 (SAPK-interacting protein 1)
- sli (slit)
- sna (snail)
- sog (short gastrulation)
- spdo (sanpodo)
- spen (split ends)
- spi (spitz)
- spn-F (spn-F)
- Stat92E (Signal-transducer and activator of transcription protein at 92E)
- stl (stall)
- TBPH (TAR DNA-binding protein-43 homolog)
- tkv (thickveins)
- tll (tailless)
- tor (torso)
- trk (trunk)
- trn (tartan)
- tsl (torso-like)
- ttf (tintenfisch)
- ttk (tramtrack)
- tud (tudor)
- Ubx (Ultrabithorax)
- upd1 (unpaired 1)
- upd3 (unpaired 3)
- vas (vasa)
- vls (valois)
- Vps28 (Vacuolar protein sorting 28)
- vvl (ventral veins lacking)
- wg (wingless)
- Wnt5 (Wnt oncogene analog 5)
- wor (worniu)
- X-162-11 (X-162-11)
- X-200-22 (X-200-22)

Identifier: FBbt:00000171
Parent terms: is a abdomen; is a embryonic tagma
Child terms with annotated genes: embryonic abdominal segment (105); embryonic telson (24); embryonic nervous system of abdomen (75)
